microRNA set: P00011 Blood coagulation
Species: Mus musculus
Database: miEAA, miRWalk Pathways mature

microRNAs (14):
- mmu-miR-135a-5p
- mmu-miR-149-5p
- mmu-miR-15a-5p
- mmu-miR-16-5p
- mmu-miR-17-5p
- mmu-miR-19b-3p
- mmu-miR-20a-5p
- mmu-miR-223-3p
- mmu-miR-301b-3p
- mmu-miR-340-5p
- mmu-miR-362-5p
- mmu-miR-451a
- mmu-miR-541-5p
- mmu-miR-9-5p
